mannosyltransferase activity
Caenorhabditis elegans, Gene Ontology annotations

Catalysis of the transfer of a mannosyl group to an acceptor molecule, typically another carbohydrate or a lipid.

Identifier: GO:0000030
Parent terms: is a hexosyltransferase activity
Child terms with annotated genes: alpha-1,6-mannosyltransferase activity (4); alpha-1,2-mannosyltransferase activity (3); alpha-1,3-mannosyltransferase activity (3); dolichyl-phosphate-mannose-protein mannosyltransferase activity (2); GPI mannosyltransferase activity (2); dolichyl-phosphate beta-D-mannosyltransferase activity (1); beta-1,4-mannosyltransferase activity (1); alpha-1,4-mannosyltransferase activity (1); GlcNAc(2)-PP-Dol mannosyltransferase activity (6)
Aspect: molecular function
Evidence codes: IBA biological aspect of ancestor; IDA direct assay; IEA electronic annotation

Genes annotated directly (6):
- F38B6.6 (Protein O-mannosyl-transferase F38B6.6): enables, IBA
- pigm-1 (GPI alpha-1,4-mannosyltransferase I, catalytic subunit): enables, IBA
- algn-3 (dolichyl-P-Man:Man5GlcNAc2-PP-dolichol alpha-1,3-mannosyltransferase): enables, IEA
- dpy-19 (C-mannosyltransferase dpy-19): enables, IDA PMID:23562325; IEA; IBA
- F32D1.3 (TPR_REGION domain-containing protein;dolichyl-phosphate-mannose--protein mannosyltransferase): enables, IBA
- algn-1 (Chitobiosyldiphosphodolichol beta-mannosyltransferase): enables, IEA; IBA

Further genes annotated to more specific terms (9):
- algn-9 (Alpha-1,2-mannosyltransferase algn-9)
- algn-2 (Alpha-1,3/1,6-mannosyltransferase ALG2)
- bus-8B (Alpha-1,3/1,6-mannosyltransferase ALG2)
- bre-3 (Beta-1,4-mannosyltransferase bre-3)
- pigb-1 (Mannosyltransferase)
- algn-11 (GDP-Man:Man(3)GlcNAc(2)-PP-Dol alpha-1,2-mannosyltransferase)
- pigv-1 (GPI mannosyltransferase pigv-1)
- dpm-1 (Dolichol-phosphate mannosyltransferase subunit 1)
- algn-12 (Dol-P-Man:Man(7)GlcNAc(2)-PP-Dol alpha-1,6-mannosyltransferase)
